Gene list: renal duct
Species: Danio rerio
Database: FishEnrichr library Phenotype GeneRIF
Set type: genes linked to the term through PubMed papers that mention both

Genes (11):
- slc4a3 (solute carrier family 4 member 3)
- nphp4 (nephronophthisis 4)
- vipas39 (VPS33B interacting protein, apical-basolateral polarity regulator, spe-39 homolog)
- notch1a (notch receptor 1a)
- dnmbp (dynamin binding protein)
- ift56 (intraflagellar transport 56)
- lrrk2 (leucine-rich repeat kinase 2)
- lrp2a (low density lipoprotein receptor-related protein 2a)
- mecom (MDS1 and EVI1 complex locus)
- vhl (von Hippel-Lindau tumor suppressor)
- slc4a2a (solute carrier family 4 member 2a)
